PMC4465296 F1
Homo sapiens, Enrichr library PFOCR Pathways 2023

Study: PMC4465296
Set type: genes read from a pathway figure of a published paper
Resource: https://pfocr.wikipathways.org/

Genes (10):
- CDH1 (cadherin 1)
- ELK1 (ETS transcription factor ELK1)
- ETV4 (ETS variant transcription factor 4)
- INA (internexin neuronal intermediate filament protein alpha)
- KRAS (KRas proto-oncogene, GTPase)
- MDM2 (MDM2 proto-oncogene)
- MMP9 (matrix metallopeptidase 9)
- PC (pyruvate carboxylase)
- PCX
- TIAM1 (TIAM Rac1 associated GEF 1)
